Organism: Rattus norvegicus
Source: Alliance of Genome Resources disease annotations
Evidence codes: IEA electronic annotation

Associated genes (1):
- Srrm2 (serine/arginine repetitive matrix 2): implicated via orthology, IEA based on SRRM2 (Hsa)

Disease: autosomal dominant intellectual developmental disorder 72
An autosomal dominant intellectual developmental disorder characterized by developmental delay, predominant speech delay, autistic or attention-deficit/hyperactivity disorder features, overfriendliness, generalized hypotonia, overweight/obesity, and dysmorphic features that has material basis in heterozygous mutation in the SRRM2 gene on chromosome 16p13.
Identifier: DOID:0061045
Synonyms: intellectual developmental disorder, autosomal dominant 72; MRD72
Parent terms: is a autosomal dominant intellectual developmental disorder
